# decreased RNA level during cellular response to glucose stimulus

Organism: Schizosaccharomyces pombe
Source: PomBase single-locus phenotype annotations

A cell phenotype observed in the vegetative growth phase of the life cycle in which the amount of RNA measured in a cell during a cellular response to a glucose stimulus is lower than normal. Total RNA or a specific RNA may be affected.

Genes whose perturbation gives this phenotype (4):
- atf1 (Atf-CREB family transcription factor Atf1): atf1- (unknown, Not assayed or wild type, transcript expression level) PMID:11453251
- cgs1 (cAMP-dependent protein kinase regulatory subunit Cgs1): cgs1- (unknown, Not assayed or wild type, transcript expression level) PMID:11453251
- pap1 (DNA-binding transcription factor, oxidative stress-responsive Pap1/Caf3): pap1- (unknown, Not assayed or wild type, transcript expression level) PMID:11453251
- wis1 (mitogen-activated protein kinase kinase Wis1): wis1- (unknown, Not assayed or wild type, transcript expression level) PMID:11453251

Identifier: FYPO:0002623
Synonyms: decreased RNA level during cellular response to glucose; decreased RNA level during cellular response to glucose stimulus during vegetative growth; decreased transcript level during cellular response to glucose stimulus; reduced RNA level during cellular response to glucose stimulus
Parent terms: is a decreased RNA level during vegetative growth
